Gene set: MP_ABNORMAL_SUSCEPTIBILITY_TO_BACTERIAL_INFECTION
Species: Mus musculus
Database: MSigDB 2026.2.Mm, Mammalian Phenotype Ontology
Description: a change in the likelihood that an organism will develop ill effects from a bacterial infection or from components of or toxins produced by bacteria
Exact source: MP:0020186

Members (357):
1700016L21Rik, Ace2, Adamdec1, Adamts13, Adcyap1r1, Adgre5, Adh5, Ahr, Aicda, Aim2, Akr1c13, Ank1, Antxr2, Apcs, Arhgap15, Asgr1, Asgr2, Ash1l, Atf2, Atg16l1, AW112010, B2m, Bahd1, Bcl10, Bcl3,
Bcl6, Bpifa1, Btk, C1qa, C3, C4b, C5ar1, Cacna2d3, Camp, Capg, Car2, Card9, Casp12, Cav1, Cblif, Cby1, Ccl3, Ccr1, Ccr2, Ccr5, Ccr6, Ccr7, Cd14, Cd1d1, Cd209b,
Cd209d, Cd274, Cd36, Cd40, Cd47, Cd5l, Cd82, Cdh1, Cebpb, Cebpe, Cerk, Cfb, Cfd, Cftr, Chit1, Chrna3, Clec12a, Clec4b1, Clec4d, Clic4, Copg1, Coq6, Coro1a, Cr2, Crtam,
Csf2, Csf3, Ctsg, Cux1, Cx3cr1, Cxcl15, Cxcl16, Cxcl5, Cxcr2, Cyba, Cybb, Cyld, Cyrib, Dapp1, Dclre1a, Dcn, Defb1, Defb3, Dmp1, Dusp1, E2f4, Ebag9, Elane, Entpd7, Fas,
Fasl, Fbxo7, Fcgr1, Fcmr, Fcna, Fcnb, Fes, Fgg, Fos, Foxn1, Fpr1, G6pc3, Gbp2b, Gbp5, Gbp7, Gkn2, Gm36723, Gpc3, Gpr108, Gpr15, Gpr18, Gpr31b, Grn, Gsdma, Gsdmd,
Gsta4, Gucy2c, H2-DMa, H2-M3, H2-T23, Hamp, Hc, Hectd3, Hnrnpd, Hps5, Hrh1, Hsf1, Icam1, Ifi35, Ifit2, Ifnar1, Ifnb1, Ifne, Ifng, Ifngr1, Ifngr2, Ikzf1, Il10, Il12b, Il13,
Il15, Il17a, Il17b, Il17f, Il17re, Il18, Il1b, Il1r1, Il1rn, Il22, Il23a, Il25, Il27ra, Il36g, Il6, Inava, Inpp1, Irak4, Irf4, Irf5, Irgm1, Itgad, Itgam, Itgax, Itgb2,
Jak3, Jam3, Jchain, Jdp2, Kat14, Kif1c, Kmt2e, Kptn, Lancl2, Lao1, Lbp, Lcn2, Lcp1, Lgals3, Lif, Lrig1, Lrrc19, Lta, Ltb, Ly96, Lyst, Map2k3, Mapkapk2, Marchf2, Marco,
Mbtps1, Mif, Mir146, Mir155, Mir27a, Mir378b, Mmp10, Mmp28, Mmp3, Mmp7, Mmp8, Mmp9, Morrbid, Mptx2, Mr1, Msr1, Mst1r, Muc5b, Mycl, Myd88, N4bp1, Naip5, Ncf4, Ncoa3, Ncr1,
Nfkb1, Nfkbia, Nfkbib, Nlrc4, Nmi, Nod2, Nos2, Nos3, Nr1h2, Nr1h3, Oca2, Olfm4, Otud7b, Padi4, Pdlim2, Pglyrp1, Pglyrp2, Pias1, Pigr, Pik3cg, Pik3r1, Pilra, Pilrb1, Pklr, Pla2g7,
Plac8, Plaur, Plcb2, Plekha7, Plekhm2, Pml, Pon2, Prf1, Prkce, Psmb10, Ptafr, Ptpn13, Ptpn6, Ptprz1, Ptx3, Rac2, Rag2, Raph1, Rasa4, Rel, Relb, Rhbdf2, Rif1, Rorc, S100a9,
Scd1, Sdc1, Sec1, Sele, Selp, Serpinb1a, Serpine1, Setdb2, Sftpa1, Sh3bp2, Siglec1, Siglece, Siglech, Slamf6, Slamf8, Slc11a1, Slc12a2, Slc29a3, Slfn2, Slpi, Smpd1, Snca, Snx8, Sp140, Spib,
Spns2, Spp1, Spta1, Sros1, St6gal1, Stard13, Stat1, Stat4, Stk38, Sulf1, Tap1, Tbk1, Terf2ip, Tfeb, Tfpi2, Tgm6, Ticam1, Timp1, Tirap, Tlr1, Tlr12, Tlr2, Tlr4, Tlr5, Tmem268,
Tnf, Tnfrsf1a, Tnfrsf1b, Tnfsf10, Tnfsf12, Tom1l2, Tpsb2, Tradd, Trim38, Trim41, Trim8, Trp73, Trpm2, Trpv2, Trpv3, U90926, Ubd, Ucp2, Umod, Unc93b1, Upk1a, Usp13, Usp15, Usp18, Vsig4,
Vtcn1, Vwf, Xcr1, Yod1, Zfp292, Zg16, Znfx1
